# PAK4 (p21 (RAC1) activated kinase 4)

Organism: Homo sapiens
Source: KEA3, PhosD.All library
Content: substrates predicted by PhosD

Predicted substrates (643):
ABI1, ABL1, ABL2, ABR, ACTN1, ACTN4, AKT1, ANK2, ANKRD2, ANKRD28, ANKZF1, AP3D1, APBB1, APC, APC2, APPL1, APTX, ARAF, ARHGAP32, ARHGEF17, ARHGEF2, ARHGEF7, ARID1A, ARID2, ARIH2,
ARL3, ARMC8, ARRB1, ARRB2, ASAP1, ASAP2, ASB16, ASB2, ASB3, ATF2, ATM, ATR, AURKA, AURKB, AXL, BAIAP2L1, BARD1, BCAR1, BCL11A, BCL11B, BCL3, BCR, BLK, BLNK, BMI1,
BMP1, BMX, BOC, BRCA1, BTK, CAND1, CAPN1, CBL, CBLB, CBLL1, CCAR1, CD19, CD2AP, CD33, CD3E, CD4, CD79B, CDC42, CDK1, CDK2, CDK5, CDK6, CDK7, CDK8, CDK9,
CDKL2, CDKN2A, CDKN2C, CDON, CEACAM1, CEBPZ, CHD3, CHD4, CHD7, CHEK1, CHEK2, CHUK, CILK1, CLK3, CLTC, COP1, COPS2, COPS3, COPS4, CPNE7, CRB2, CRK, CRKL, CSE1L, CSF1R,
CSK, CSNK1A1, CSNK1D, CSNK1E, CSNK1G2, CSNK2A1, CTNNB1, CTNND1, CTNND2, CTTN, CTTNBP2, CUL1, CUL2, CUL3, CUL4A, CUL4B, CUL5, CUL7, CUL9, CXXC1, DAB1, DAB2, DAB2IP, DAPK1, DAPK3,
DAXX, DBNL, DCAF1, DCC, DEF6, DLG1, DLG2, DLG3, DLG4, DLG5, DMTF1, DNM1, DNM2, DNMT1, DNMT3B, DOK1, DVL1, DVL2, DVL3, E2F1, E2F3, ECT2, EEF2, EEF2K, EFEMP1,
EFEMP2, EGFR, EGR1, EHMT1, EHMT2, EIF2AK2, EIF3A, EIF5B, ENAH, EP400, EPB41L2, EPHA2, EPHA3, EPHA8, EPHB1, EPOR, EPS8, ERBB2, ERBB3, ERBB4, ETS1, ETS2, EZH2, EZR, FANCL,
FCGR1A, FCGR3A, FCRL3, FER, FERMT2, FGD1, FGFR1, FGFR2, FGR, FHL2, FHOD1, FLNA, FLNC, FLT1, FLT3, FN1, FNBP1, FOXO1, FOXO3, FOXO4, FOXP1, FRS2, FYB1, FYN, GAB1,
GAB2, GAS7, GATA4, GATAD2A, GFI1, GIT1, GIT2, GLIS2, GON4L, GPATCH8, GPS1, GRAP, GRAP2, GRB2, GRK5, GSK3B, GTF2H1, GTPBP4, H1-2, HCK, HDAC6, HIC1, HINFP, HIPK1, HIPK2,
HIPK3, HIVEP2, HMGB1, HNF1A, HNRNPK, HPCA, HRAS, HRNR, HSF1, HTT, HUWE1, IFNAR1, IFRD1, IGF1R, IGF2BP1, IGF2BP3, IKBKB, IL7R, ILK, ING1, ING2, ING4, ING5, INPP5D, INPPL1,
INSR, IPO11, IPO13, IPO5, IPO7, IRF1, IRF8, IRS1, IRS4, ITGB1, ITGB3, ITGB5, ITK, ITSN1, ITSN2, JADE1, JAK3, JUP, KANK1, KAT6A, KAT7, KDM1A, KDR, KHDRBS1, KHDRBS2,
KHDRBS3, KIT, KLF6, KMT2A, KMT2C, KMT2D, KMT2E, KPNA2, KPNA4, KPNB1, KSR1, L3MBTL1, L3MBTL3, LATS2, LCK, LCP2, LIMK1, LMO4, LRIG1, LRP2, LRP6, LRRK1, LRRK2, LTBP1, LTBP3,
LTK, LYN, MAP2K1, MAP2K4, MAP2K6, MAP3K1, MAP3K11, MAPK1, MAPK10, MAPK11, MAPK12, MAPK14, MAPK15, MAPK3, MAPK7, MAPK8, MAPK9, MAPKAPK5, MARK2, MARK4, MATK, MDM4, MET, MKRN1, MLLT10,
MMS19, MNAT1, MSL2, MST1R, MSX1, MTA1, MTA2, MTOR, MUL1, MYBBP1A, MYBPC2, MYL9, MYLK, MYO10, MYO1E, MYO7A, NCK1, NCK2, NCOR1, NEDD9, NEK2, NEK9, NF2, NFKB1, NFKBIA,
NFKBIE, NFX1, NLK, NOC2L, NOTCH1, NOTCH3, NOTCH4, NSD2, NTRK1, NUAK1, NUB1, NUMB, NUP50, NXF1, OBSL1, OSTF1, OXSR1, PACSIN1, PACSIN2, PACSIN3, PAK1, PAK2, PAK4, PALLD, PASK,
PATZ1, PBK, PCBP1, PDCD6, PDGFRA, PDGFRB, PDLIM7, PECAM1, PHF1, PHF20, PHKG2, PIAS4, PIK3CA, PIK3CB, PIK3R1, PIK3R2, PIK3R3, PKN1, PKP2, PLAGL1, PLCG1, PLK1, PLK3, PML, PPFIBP1,
PPP1R13L, PPP2R1A, PPP2R5C, PPP3R1, PRAM1, PRDM2, PRKCA, PRKCD, PRKCQ, PRKD1, PRKDC, PRMT3, PROP1, PRP4K, PSMD10, PSMD11, PSMD4, PSMD6, PTGS2, PTK2, PTK2B, PTK6, PTK7, PTPN11, PTPN13,
PTPN14, PTPN3, PTPN4, PTPN6, PTPRB, PTPRF, PTPRG, PTPRJ, PTPRK, PTPRM, PTPRO, PTPRT, PTPRU, PTPRZ1, PVR, PXN, PYGO1, RAB4A, RAB8B, RAC1, RAD23A, RAN, RANBP1, RANBP2, RANBP3,
RANGAP1, RAP1B, RAPGEF3, RAPSN, RASA1, RASAL3, RASGRF1, RBX1, RCHY1, RCN2, RELA, RET, RFFL, RFWD3, RGPD5, RGS3, RHOA, RING1, RIPK1, RIPOR2, RNF128, RNF14, RNF2, RNF20, RNF34,
RNF39, RNF5, RPA2, RPS3, RRAS2, RUNX2, RUNX3, RYK, S100A1, S100A2, S100A4, S100A6, S100A8, S100B, SALL1, SATB1, SELE, SGK1, SH2B2, SH2B3, SH3BP2, SH3GL1, SH3GL2, SH3GL3, SH3GLB1,
SH3KBP1, SH3PXD2A, SH3RF2, SHANK2, SHB, SHC1, SIX3, SLA, SLA2, SLAMF6, SMARCA5, SMARCAD1, SMARCC1, SNAI1, SNAI2, SNTA1, SNTB1, SNX18, SOCS1, SORBS1, SORBS2, SORBS3, SOS1, SP1, SP3,
SPTA1, SPTAN1, SPTBN1, SQSTM1, SRC, SRPK1, SRPK2, SRPK3, STAP2, STAT3, STAT5A, STAT5B, STAT6, STK11, STK39, STK4, STUB1, SUPT6H, SUZ12, SYK, SYVN1, TAF3, TBC1D4, TBP, TEC,
TEK, TERF1, TFDP1, TGFB1I1, TGFBR1, TGFBR2, TJP1, TLN1, TNIK, TNK2, TNPO1, TNPO2, TNRC6A, TNRC6B, TNS1, TNS2, TNS3, TNS4, TOLLIP, TOPORS, TP53, TP53BP2, TP53RK, TP63, TP73,
TRAF4, TRAF6, TRIM21, TRIM24, TRIM27, TRIM28, TRIM39, TRIM59, TRIM8, TRIP10, TRIP6, TRPV1, TRRAP, TTK, TTN, TXNIP, TYK2, UBASH3A, UBASH3B, UBE2K, UBE4B, UHRF2, UPF2, USP39, USP9X,
VASP, VAV1, VAV2, VCAM1, VRK1, VRK2, VRK3, WAS, WASL, WNK1, WT1, XPO1, XPO4, XPO5, XPO6, XPO7, XPOT, YES1, YY1, ZAP70, ZBTB16, ZBTB17, ZBTB2, ZBTB33, ZBTB7A,
ZEB2, ZFPM2, ZFYVE9, ZHX1, ZHX2, ZHX3, ZMIZ1, ZMYND11, ZNF106, ZNF148, ZNF24, ZNF33B, ZNF385A, ZNF420, ZNF668, ZNF827, ZNF839, ZYX
